DKK3
Homo sapiens, Enrichr library BioPlex 2017

Set type: proteins that physically interact with the named protein or belong to its complex
Resource: http://bioplex.hms.harvard.edu/

Genes (48):
- ABCB10 (ATP binding cassette subfamily B member 10)
- ADAMTS1 (ADAM metallopeptidase with thrombospondin type 1 motif 1)
- ALMS1 (ALMS1 centrosome and basal body associated protein)
- ASPM (assembly factor for spindle microtubules)
- ATAD3C (ATPase family AAA domain containing 3C)
- ATP5PB (ATP synthase peripheral stalk-membrane subunit b)
- ATP5PD (ATP synthase peripheral stalk subunit d)
- ATP5PO (ATP synthase peripheral stalk subunit OSCP)
- CEP131 (centrosomal protein 131)
- CHST12 (carbohydrate sulfotransferase 12)
- DNAJC30 (DnaJ heat shock protein family (Hsp40) member C30)
- GDF11 (growth differentiation factor 11)
- GFPT2 (glutamine--fructose-6-phosphate transaminase 2)
- GLG1 (golgi glycoprotein 1)
- GOLGA2 (golgin A2)
- GORASP1 (golgi reassembly stacking protein 1)
- GOSR2 (golgi SNAP receptor complex member 2)
- GSK3B (glycogen synthase kinase 3 beta)
- HSPD1 (heat shock protein family D (Hsp60) member 1)
- IFFO1 (intermediate filament family orphan 1)
- INHBE (inhibin subunit beta E)
- LAMA5 (laminin subunit alpha 5)
- LONP2 (lon peptidase 2, peroxisomal)
- MAP7D1 (MAP7 domain containing 1)
- MRPS12 (mitochondrial ribosomal protein S12)
- MT-ATP8 (mitochondrially encoded ATP synthase 8)
- MYO1B (myosin IB)
- MYO1D (myosin ID)
- MYO5A (myosin VA)
- MYO5B (myosin VB)
- MYO5C (myosin VC)
- MYO9B (myosin IXB)
- NME4 (NME/NM23 nucleoside diphosphate kinase 4)
- PCM1 (pericentriolar material 1)
- PCOLCE2 (procollagen C-endopeptidase enhancer 2)
- RPS3 (ribosomal protein S3)
- SENP5 (SUMO specific peptidase 5)
- SLC25A16 (solute carrier family 25 member 16)
- SLC25A5 (solute carrier family 25 member 5)
- SLC25A6 (solute carrier family 25 member 6)
- SMOC1 (SPARC related modular calcium binding 1)
- SREBF2 (sterol regulatory element binding transcription factor 2)
- STX5 (syntaxin 5)
- SULF2 (sulfatase 2)
- TIMP3 (TIMP metallopeptidase inhibitor 3)
- TNIP2 (TNFAIP3 interacting protein 2)
- TTF2 (transcription termination factor 2)
- UBA52 (ubiquitin A-52 residue ribosomal protein fusion product 1)
